regulation of defense response
Homo sapiens, Harmonizome dataset GO Biological Process Annotations 2023

Any process that modulates the frequency, rate or extent of a defense response. (Gene Ontology, GO_0031347)

Link: http://amigo.geneontology.org/amigo/term/GO_0031347
Set type: biological process
Association: gene-biological process associations from curated gene annotations
Measurement: association by literature curation

Genes (98):
ACE2, ADAMTS12, AGER, AGTR1, AHSG, AKNA, ALOX15, ALOX5, ANXA1, APLP2, APOE, APPL1, AREL1, BCL6, BIRC2, BIRC3, BRD4, BST1, CARD16, CASP1, CASP4, CASP8, CCR2, CELF1, CGAS,
CMA1, CYLD, DAGLB, DHX58, ELMOD2, ERAP1, FBXL2, FCGR2B, FGR, FOXP1, GATA6, GGT1, GGT2P, GGT3P, GRN, HCK, HERC5, IGF2BP1, IL1R1, IL20, IL36R, IL37, IRF1, JAK2, LACC1,
LETMD1, LRP8, LRRC19, MGLL, MYD88, N4BP1, NFE2L2, NLRP1, NLRP11, NLRP13, NLRP14, NLRP2, NLRP4, NLRP5, NLRP6, NLRP7, NLRP8, NLRP9, NOD2, NR1D2, PARK7, PIK3AP1, PSMA6, PTGES, PTGS2,
PTPN22, RELA, RNF135, SAMHD1, SBNO2, SELE, SEMA7A, SETD6, SHPK, SPATA2, TIRAP, TKFC, TMSB4X, TNC, TNFSF4, TRAF3, TREM2, UFL1, USP18, WNT5A, XCL1, XIAP, ZMPSTE24
